vitamin D-dependent rickets type 1B
Xenopus laevis, Alliance of Genome Resources disease annotations

A vitamin D-dependent rickets that is characterized by abnormally low levels of calcitriol and that has material basis in homozygous, compound heterozygous, or heterozygous mutation in the CYP2R1 gene on chromosome 11p15.

Identifier: DOID:0080887
Synonyms: CYP2R1-RELATED CONDITION; pseudovitamin D3 deficiency rickets due to 25-hydroxylase deficiency; selective 25-hydroxyvitamin D3 deficiency; VDDR1B; vitamin D hydroxylation-deficient rickets, type 1B
Parent terms: is a autosomal recessive disease; is a vitamin D-dependent rickets
Evidence codes: IEA electronic annotation

Associated genes (2):
- cyp2r1.S (cytochrome P450 family 2 subfamily R member 1 S homeolog): implicated via orthology, IEA based on CYP2R1 (Hsa)
- cyp2r1.L (cytochrome P450 family 2 subfamily R member 1 L homeolog): implicated via orthology, IEA based on CYP2R1 (Hsa)
